# Oligodendroglial Neoplasm

Organism: Homo sapiens
Source: DisGeNET, all sources
Class: Neoplastic Process

Score below 0.1, mostly text-mined (14):
IDH1 IDH2 ANXA1 ATRX CCND1 CA11 FGFR3 MDM2 MGMT PDGFRA INA RTEL1 GAS5 CCDC26

UMLS: C1335110
